left ventricle
Homo sapiens, Harmonizome dataset TISSUES Text-mining Tissue Protein Expression Evidence Scores

The ventricles are the two lower chambers of the heart. The left ventricle is the chamber that receives blood from the left atrium and pumps it out under high pressure to the body via the aorta. (BRENDA Tissue and Enzyme Source Ontology, BTO_0001629)

Set type: tissue
Association: protein-tissue associations from automated text-mining of biomedical literature
Measurement: association by text-mining

Genes (468):
ACE, NPPA, TNNT2, MYH6, NPPB, PLN, NOS3, DNAH8, EDN1, REN, GJA1, ADRB1, TNNI3, ATP2A2, ADM, AGT, SOD2, UBR5, SMUG1, EFS, ALB, CS, PIK3C2A, MMP2, KNG1,
EDNRA, RYR2, CASP3, TTN, AKT1, INS, MMP9, SCN5A, ADRB2, SLC50A1, ADCY2, PLAT, CASQ1, CCN2, BAX, ACTC1, CASQ2, RAMP3, CMA1, KCNA4, TGFB1, CRP, RAMP2, MB, CAT,
IGLV2-8, GPX5, GPX4, COLQ, FN1, GPX1, IL6, TNF, ETV3, AGTR1, ANXA7, HAND2, GJA5, DMD, IGF1, KCNA5, CALCRL, ITGB1BP2, ADM2, GATA4, GAPDH, KCNQ1, HMOX1, ACTB, TBX5,
TIMP4, MME, ERG, MYH7, HLA-DOB, MAPT, VEGFA, PKP2, ACTG1, BLVRA, SELENBP1, ACE2, MICU2, TIMP2, CYP11B2, DECR1, HAND1, TPM1, SLC8A1, RAMP1, CAV3, KCND3, DNTT, NOTCH1, CA5B,
LMNA, GJC1, APEH, HIF1A, KCNIP2, APLNR, CYBA, TH, IRX5, UTS2, MYSM1, TIMP1, JUN, FOS, LDHA, CKM, MYL3, KCNJ11, YWHAZ, TXNL4B, TAFAZZIN, USO1, NOX4, KMT2A, KCNJ2,
EDN3, ANKRD1, AMH, MMP1, PCNA, MYL2, EED, SLC35B2, NR3C2, GLB1, TBX1, DSP, MYBPC3, PPARG, SPTBN1, TERF2, MCAT, ENTPD6, PYGB, PYGL, G6PD, SGCD, TPTE, PYGM, MLX,
BCL2, JUP, HSPA4, PTH, NPY, MYL1, IL1B, CTF1, NT5E, NPR1, RNASEH2A, MAK16, PFKM, KCNJ8, CKB, RYR1, LATS2, CALCA, GRK2, GUCY2C, TSPO, CASP8, FES, CACNA1S, DAND5,
ICAM1, HTRA2, CRIP3, DNTTIP2, SERPINE1, HBA2, DSC2, TBX20, PITX1, HK1, GOT2, NFATC3, RPS6KB1, NKX2-5, PDE5A, POPDC3, LAX1, MGAM, RGS18, LSS, PRKACB, EXTL3, FRMPD1, KCND2, SPP1,
MGA, IGLV3-9, ANGPT1, LRCH1, HTR2B, HBA1, PPARA, MLC1, TWF1, LEP, HCN4, TFEB, IGLV1-51, UTP25, NDUFA10, HCN2, STAT3, IRX4, NFATC4, TAC1, SGCA, ITGA2B, DDA1, TBX18, BCL2L1,
CAPZA3, NPPC, MEF2C, KCNA2, PHF12, GRN, ACHE, CSRP3, QDPR, HSPA1A, RBM20, FUT2, PDZK1IP1, IDS, GSR, CAV1, MMP8, DBH, MPO, IDH2, MAPK7, IRF6, HABP4, CDH2, SDHAF3,
IGF1R, VWF, EIF3I, NFKB1, EXOC2, PRKAG2, CASP9, CILK1, SMAD2, CCNG1, FLAD1, TIMP3, FGF2, SCAND2P, SMAD3, PKD2L2, SGCB, ECE1, TAGLN, PPARGC1A, PRDX5, RRM1, TNNC2, F2, BDKRB1,
GAP43, SUMF1, FXN, MON1A, BTNL9, GOT1, F9, CALM3, MMP14, KCNC1, CALM2, CALM1, ZFPM2, RDH11, PPT1, PDLIM1, MYLK, RPL13A, ADA, S100A1, CMYA5, KCNE1, POPDC2, TRAPPC9, CA2,
SLC16A8, ERBB2, ANXA5, ADCY6, ODC1, ATP5F1D, VIP, VEGFB, ADIPOR1, CD34, CCL2, IRX1, NPR3, ISL1, TBX2, SAMD8, HADH, PTPRN2, FBXO32, TNNI1, IGLV3-19, DGKZ, EDA, KCNG1, PROM1,
DSG2, CHAT, TTR, FGF23, KCNB2, CXCL12, GNAQ, SMAD7, PRB3, NOS2, ADORA1, RHOF, FABP3, ADAR, DSE, LATS1, PTHLH, MSL2, RPL30, RPS5, BNIP3, NGF, APEX1, ARRB1, MMP28,
NRF1, GRB2, ELP1, MTOR, PCLAF, ADRB3, ADGRL4, ASXL2, CKMT1B, GNAS, SLC22A5, TP53, CACNA2D1, MMP7, SLN, CAST, ADAM12, AVP, GCG, PLG, GDF15, KLF6, PPP3CB, UCP3, AMT,
TMEM43, TBP, C1D, OXSR1, NCBP1, EDN2, TBXAS1, GLS2, HEXA, SCUBE3, COL15A1, KCNAB1, APEX2, DCT, TNC, PPIA, PRRC2A, CARD16, EDNRB, ACTN1, KCNA1, LDHC, GHSR, EIF2AK3, HSP90AA1,
AKIP1, SHF, MYBPC2, AQP1, ITPR1, DDAH2, EXTL1, PPA2, EXT1, PRDX2, PRAC1, PSMA6, F3, PSMC6, HBD, NOX1, UTS2R, AFG2A, GNB3, FXYD1, RALA, STK38L, FLT1, DNM2, MYOM2,
CD36, RPS6KA2, BEST4, GLS, ATP2C1, SLC36A4, PDLIM3, MRPL58, IL10, MSMB, NEFH, SLMAP, TK1, NEK4, IGF2R, ABCC8, MYEF2, MPIG6B, APOBEC2, ALPG, GCHFR, ALPL, ALPP, GNB1, STAB2,
RETN, FOXO3, MATN4, SLC16A5, TIMM23, TCAP, NOL9, KCNA6, CAPRIN2, PRSS30P, UCP2, TNXB, FTL, TNXA, SLC25A37, MAPK3, PAAF1, BATF2
